GO term: tRNA guanylyltransferase activity
Species: Candida albicans SC5314
Database: Gene Ontology annotations
Description: Catalysis of the posttranscriptional addition of a guanyl residue to the 5' end of a tRNA molecule; observed for His tRNAs.
Identifier: GO:0008193
Parent terms: is a RNA guanylyltransferase activity; is a catalytic activity, acting on a tRNA
Aspect: molecular function
Evidence codes: IBA biological aspect of ancestor

Genes annotated directly (1):
- THG1 (tRNA guanylyltransferase): enables, IBA
